# group II metabotropic glutamate receptor activity (GO:0001641)

Organism: Mus musculus
Source: miEAA, GO Annotations indirect mature

microRNAs (2):
- mmu-miR-743a-3p
- mmu-miR-743b-3p
